Gene set: sex chromosome (GO:0000803)
Species: Caenorhabditis elegans
Database: WormEnrichr library GO Cellular Component GeneRIF
Set type: genes linked to the term through PubMed papers that mention both

Genes (20):
cdc-25.3, cep-1, daf-16, dpy-21, dpy-26, dpy-27, dpy-28, dpy-30, hen-1, him-5, him-8, mboa-7, mes-4, met-1, met-2, npr-1, sea-2, smcl-1, sun-1, utx-1
